Set: MP:0008772 increased heart ventricle size
Species: Mus musculus
Database: Enrichr library MGI Mammalian Phenotype 2017
Set type: genes associated with a phenotype

Genes (14):
- Pcnt (pericentrin (kendrin))
- Ift172 (intraflagellar transport 172)
- Hexim1 (hexamethylene bis-acetamide inducible 1)
- Adam17 (a disintegrin and metallopeptidase domain 17)
- Sema3d (sema domain, immunoglobulin domain (Ig), short basic domain, secreted, (semaphorin) 3D)
- Raf1 (Raf1 proto-oncogene, serine/threonine kinase)
- Hras (Hras proto-oncogene, GTPase)
- Pdc (phosducin)
- Nos3 (nitric oxide synthase 3, endothelial cell)
- Igf2r (insulin-like growth factor 2 receptor)
- Pdgfrb (platelet derived growth factor receptor, beta polypeptide)
- Ndufs6 (NADH:ubiquinone oxidoreductase core subunit S6)
- Abl1 (Abl proto-oncogene 1, non-receptor tyrosine kinase)
- Cert1 (ceramide transporter 1)
